GO term: regulation of cell morphogenesis
Species: Arabidopsis thaliana
Database: Gene Ontology annotations
Description: Any process that modulates the frequency, rate or extent of cell morphogenesis. Cell morphogenesis is the developmental process in which the shape of a cell is generated and organized.
Identifier: GO:0022604
Parent terms: is a regulation of anatomical structure morphogenesis
Regulates: regulates cell morphogenesis
Child terms with annotated genes: regulation of cell shape (21); positive regulation of cell morphogenesis (6); negative regulation of cell morphogenesis (4); regulation of unidimensional cell growth (86); regulation of trichome morphogenesis (5)
Aspect: biological process
Evidence codes: IMP mutant phenotype

Genes annotated directly (1):
- TNO1 (TGN-related, localized SYP41 interacting protein): involved in, IMP PMID:28399805

Further genes annotated to more specific terms (111):
RAC3, WIT1, AT1G11160, CKL6, CPK34, CDPK2, AT1G72290, TFIIB, ROP9, MAPKKK20, ROPGEF12, RAC10, TWD1, TT16, CGR3, PCAP1, NTL8, ROP1, TRM3, MPK6, SAL1, SUN1, PME3, AT2G18010, AT5G03500,
RAC2, MYB0, CRY1, CPK17, RALFL4, MYB101, AT3G18360, FTA, RALFL19, XI-I, MYB97, CLE45, AGL104, TRM5, MYB120, AT5G08390, CHR11, ROP2, DWA3, WIT2, AGL67, ABCB19, AT2G42080, PRK3, AT3G23090,
PRK4, RAC6, AT3G49720, ROPGEF14, NRAMP2, AT3G23860, MKK5, sks13, PRK5, AT5G56040, AT1G33610, ROP10, CPK24, GSL10, AT2G21480, ARAC1, AT4G39110, OFP1, EXO70C2, AT3G15380, ABCB1, EXO70C1, LLG2, AT4G31250, SPK1,
AT2G25790, DDF1, AT1G79620, AT1G66810, ROPGEF1, LUG, AT1G62310, ROPGEF9, PRK2A, AT1G60420, AGL30, MAPKKK7, RABA4D, AT5G03220, AGL65, MURE, AN, LNG2, TCL1, CALS5, SAB, AT5G23430, ARAC9, ABCB13, TRM4,
AT2G28625, AGL66, PFS2, PRF3, AT5G44585, AGL94, AT14A, ARAC5, AT2G41800, LNG1, LLG3
